Set: GLI1
Species: Homo sapiens
Database: Harmonizome dataset ChEA Transcription Factor Targets
Description: GLI family zinc finger 1. This gene encodes a member of the Kruppel family of zinc finger proteins. The encoded transcription factor is activated by the sonic hedgehog signal transduction cascade and regulates stem cell proliferation. The activity and nuclear localization of this protein is negatively regulated by p53 in an inhibitory loop. Multiple transcript variants encoding different isoforms have been found for this gene. [provided by RefSeq, May 2009] (NCBI Entrez Gene Database, 2735)
Link: http://www.ncbi.nlm.nih.gov/gene/2735
Set type: transcription factor
Association: target gene-transcription factor associations from low-throughput or high-throughput transcription factor functional studies
Measurement: association by data aggregation

Genes (63):
ASIC2 NKX2-3 ASTN2 PDE4B CDK14 TENM2 SLC10A2 ROBO2 GRIPAP1 IL6R DCBLD1 UBE2DNL HHIP CSNK1G3 HUWE1 ZSWIM2 PRKAG1 RGMA ERC2 CDH8 NME6 FHL1 PHF21A UNC5D EFL1
NTNG2 HS6ST2 NPAS3 ADAM12 HMGN5 NT5C1B SLC39A10 CFTR ADAMTSL1 NCAM1 GOPC FHIT FAM3C MMUT PIGT PABPC5 SLC16A4 CDH7 BNC2 PITPNB GPC3 CBFA2T2 RAI14 BRINP3 UTRN
ACKR1 TERF1 KCND3 RAD51B PLEKHB1 PRKN ENOX1 ROR1 GZMB LAMP3 PRKCE TRPS1 C6
